GO Biological Process Annotations 2023
Organism: Homo sapiens
Source: Harmonizome
curated annotations of genes with biological processes

embryonic hindgut morphogenesis: DACT1
  The process in which the anatomical structures of the hindgut are generated and organized, during the embryonic phase. (Gene Ontology, GO_0048619)
metanephric podocyte development: NPHS2
  The process whose specific outcome is the progression of a metanephric glomerular visceral epithelial cell over time, from its formation to the mature structure. A metanephric glomerular visceral epithelial cell is a specialized epithelial cell that contains feet that interdigitate with the feet of other glomerular epithelial cells in the metanephros. (Gene Ontology, GO_0072249)
positive regulation of penile erection: VIP
  Any process that increases the rate, frequency or extent of penile erection. Penile erection is the hardening, enlarging and rising of the penis which often occurs in the sexually aroused male and enables sexual intercourse. Achieved by increased inflow of blood into the vessels of erectile tissue, and decreased outflow. (Gene Ontology, GO_0060406)
renal artery morphogenesis: PKD2
  The process in which the anatomical structure of a renal artery is generated and organized. Renal arteries supply the kidneys with blood. (Gene Ontology, GO_0061441)
lysine transport: SLC66A1, SLC7A1
  The directed movement of lysine, 2,6-diaminohexanoic acid, into, out of or within a cell, or between cells, by means of some agent such as a transporter or pore. (Gene Ontology, GO_0015819)
lycopene metabolic process: BCO2
response to raffinose: ZFP36L1
cell-cell junction disassembly: SNAI2
inter-Golgi cisterna vesicle-mediated transport: COG5
positive regulation of neutrophil degranulation: CD177, ITGAM, ITGB2
positive regulation of aldosterone metabolic process: BMP6, WNT4
  Any process that activates or increases the frequency, rate or extent of the chemical reactions and pathways involving aldosterone. (Gene Ontology, GO_0032346)
metanephric macula densa development: POU3F3
  The process whose specific outcome is the progression of the metanephric macula densa over time, from its formation to the mature structure. The metanephric macula densa is an area of specialized cells in the distal tubule of the metanephros that makes contact with the vascular pole of the glomerulus. (Gene Ontology, GO_0072227)
regulation of protein glutathionylation: FXYD1, G6PD
  Any process that modulates the rate, frequency, or extent of protein glutathionylation. Protein glutathionylation is the protein modification process in which a glutathione molecule is added to a protein amino acid through a disulfide linkage. (Gene Ontology, GO_0010732)
stereocilium maintenance: CLRN2, TPRN
cellular hypotonic salinity response: SLC12A6
  Any process that results in a change in state or activity of a cell (in terms of movement, secretion, enzyme production, gene expression, etc.) as a result of detection of, or exposure to, a decrease in the concentration of salt (particularly but not exclusively sodium and chloride ions) in the environment. (Gene Ontology, GO_0071477)
amino-acid betaine biosynthetic process: ACADM, BBOX1, TMLHE
  The chemical reactions and pathways resulting in the formation of any betaine, the N-trimethyl derivative of an amino acid. (Gene Ontology, GO_0006578)
regulation of female gonad development: GDF9, WT1
  Any process that modulates the frequency, rate or extent of female gonad development. (Gene Ontology, GO_2000194)
regulation of renal water transport: INPP5K
  Any process that modulates the frequency, rate or extent of renal water transport. (Gene Ontology, GO_2001151)
regulation of glycoprotein metabolic process: APCS, GATA1, PITX3, RAB1A, RAB1B
  Any process that modulates the frequency, rate or extent of glycoprotein metabolic process. (Gene Ontology, GO_1903018)
bilirubin conjugation: UGT1A10, UGT1A4
  The chemical reactions and pathways resulting in the formation of bilirubin monoglucuronide or bilirubin diglucuronide, water-soluble derivatives of bilirubin. (Gene Ontology, GO_0006789)
folic acid catabolic process: MTHFS, PM20D2
purine ribonucleoside diphosphate metabolic process: BAD
  The chemical reactions and pathways involving purine ribonucleoside diphosphate, a compound consisting of a purine base linked to a ribose sugar esterified with diphosphate on the sugar. (Gene Ontology, GO_0009179)
regulation of plasma lipoprotein oxidation: APOA4, APOM, PON1
  Any process that modulates the frequency, rate or extent of lipoprotein oxidation, occurring in the blood plasma. (Gene Ontology, GO_0034444)
regulation of cell fate determination: TNXB
negative regulation of amine transport: CHGA, SLC43A1, SLC43A2, SYT4
  Any process that stops, prevents, or reduces the frequency, rate or extent of the directed movement of amines into, out of or within a cell, or between cells, by means of some agent such as a transporter or pore. (Gene Ontology, GO_0051953)
B cell apoptotic process: BAX, TNFRSF21
  Any apoptotic process in a B cell, a lymphocyte of B lineage with the phenotype CD19-positive and capable of B cell mediated immunity. (Gene Ontology, GO_0001783)
regulation of mesenchymal cell apoptotic process: POU3F4, TBX1
  Any process that modulates the frequency, rate or extent of mesenchymal cell apoptotic process. (Gene Ontology, GO_2001053)
negative regulation of synaptic vesicle clustering: PTEN
  Any process that stops, prevents or reduces the frequency, rate or extent of synaptic vesicle clustering. (Gene Ontology, GO_2000808)
response to cytochalasin B: ACTB
lipoxin A4 biosynthetic process: ALOX12, ALOX15, ALOX15B
  The chemical reactions and pathways resulting in the formation of lipoxin A4. Lipoxin A4 is a C20 hydroxy fatty acid having (5S)-, (6R)- and (15S)-hydroxy groups as well as (7E)- (9E)-, (11Z)- and (13E)-double bonds. (Gene Ontology, GO_2001303)
